Factor: ZNF319 (zinc finger protein 319)
Species: Homo sapiens
Database: ChIP-Atlas target genes
Method: ChIP-seq peaks within 1 kb of the transcription start site, averaged over public experiments; at most 1,000 genes are listed

Genes ranked by mean peak score (621):
GBA1, ANXA2, PAXBP1, RAPGEF2, GAL3ST4, NSD2, JADE2, BCL9, STX6, ZMYM3, CEP85L, SPDYE14, SPDYE10, SLC35B2, SMAP2, MDGA1, VCPIP1, C8orf44-SGK3, FOSL2, C1QL4, FAIM, GBP1, FGF7, SNX16, ERBB3,
SPACA6, BRWD3, TSC22D4, EFHB, G0S2, PDGFB, AIFM2, ACOT9, KLK10, MECOM, SOS1, SHOX2, PRDX1, FZD1, MGAT1, SGK1, IKZF4, INTS5, FAM168A, ARHGAP6, LOXL3, DOK1, NUTM1, NOP10, SCAP,
ELP1, ABITRAM, HNRNPUL1, TNRC6B, FABP6, CPEB4, KCNH2, CTNND1, SH2D2A, ZNF710, MIR1-1HG, TNFSF9, KIF1C, INCA1, KMT2C, DPYSL2, SOX8, LMF1, LCK, MSL3, PHF21A, SOX5, ASIC4, SERPINB1, WDR74,
FGFBP3, CXXC4, NREP, RACK1, BATF, WASHC1, GDF11, GABRA3, TBC1D5, NFIX, PPP3R1, TMEM183A, LMOD1, DLG2, IFI6, POLR2K, IKBKE, RFX3, NFKB1, TMEM87B, MEIS2, NAPA, NALF1, STMN3, RAB29,
SCAF4, ZNF83, VAT1, NFIA, ZBTB2, GMFB, PLEKHA4, KHDRBS1, SYNCRIP, HOXC6, HOXC4, CSAG3, FOXS1, CNPY3, SLC39A13, KIAA2013, IGF2BP2, DENND2B, WDTC1, ATF3, TULP2, NUCB1, TBX3, INPP5D, CCDC28B,
HOXB6, CACNG2, UBE2K, GBP3, USP32, NECAP1, MEIS1, GNAO1, CDC14A, CYTH1, MTFR1L, SETD2, ABCG2, B3GNT8, NF1, ZDHHC3, EXOSC7, TUBA4A, METTL8, DCAF17, MAP3K8, BAZ2B, TGFB3, NME7, BLZF1,
GTPBP2, PROX1, GAPVD1, NECTIN1, FHAD1, ERV3-1-ZNF117, ERV3-1, SSC4D, MYLK, SAMD14, NUCB2, ZNF41, TCF4, RAB8A, IRX5, MID1, KCNN3, ALX4, ITPR1, USP7, RBBP7, ATXN7L1, CSNK1G3, SIRT4, DNAJB4,
SOSTDC1, CHD2, THAP6, MAX, EMP3, ERCC3, ZNF280A, ZBTB20, ZZEF1, CYB5D2, RASGRP3, NFIC, CHRNA2, CLIP1, PCK2, NRL, SET, HSDL1, HOXB13, PLA2G7, TAOK1, EPB41, AZIN1, LYPD4, ZNF462,
FN3K, REPS1, NBEAL2, RHOC, PDCD6IP, FAM241A, SUPV3L1, TSACC, CCT3, PDE6D, COPS7B, SLC60A2, RASA1, GAP43, SYPL1, AEBP2, PAN3, POU3F2, LRRC73, RSPH4A, HNRNPLL, APOD, TFCP2, PTPN7, RRAGD,
PDXDC1, PRR12, GET4, IPO13, ATN1, MRPL45, GLIPR1, KANSL1, DDAH2, UGP2, LRRC7, ZMYND8, USP17L5, USP17L30, USP17L29, USP17L28, USP17L27, USP17L26, USP17L25, USP17L24, BCL6, CRYBB1, TBX15, ZSWIM2, SMARCC1,
RPS13, FBXW7, NR4A1, ADARB1, SEMA3A, SCAMP1, TGIF1, TMEM17, POMZP3, RPL5, PRG2, ZNF799, BICD1, RAB1A, SDF2L1, DMTF1, LZTR1, RPL38, RHEB, MARCKS, TOP2B, SLC35F3, MEX3B, HMGA2, GORAB,
MAP3K3, ZNF3, PTPN4, MRPL40, HIRA, EEA1, SLC25A12, SHCBP1, PBX2, SLC44A1, CC2D1B, HMGCR, EPC1, DDI2, APOBEC3D, NUP214, CABIN1, RRN3, ZNF436, TNR, LCORL, LMO4, LST1, NR4A3, HOXB4,
ABCD3, OR10G9, BBX, UBXN1, ISOC2, THAP9, SEC31A, CBX4, POLDIP3, PSMG1, NUFIP2, PRPF40A, ARL6IP6, PSME3, NCF2, NR2F1, MPC2, DCAF6, LRP12, TPGS1, ATP2B4, RCC1, RPL15, NKIRAS1, GTF2H4,
ZSCAN10, RBM22, NR3C1, GAGE2C, GAGE2B, GAGE2A, TSHZ1, POLD1, MARK4, ERCC1, SLC25A19, AMIGO2, CFAP418, PRRG2, NOSIP, CUL7, RHOH, MED18, PPIL2, NDUFS5, ANKRD28, VPS25, CAND1, UTP18, TIGD4,
PIP5K1C, MBTD1, ARFIP1, DIAPH3, TRMT5, SLC38A6, COP1, PIK3R3, SLC39A8, SELENOH, RTL10, GNB1L, CD55, CFAP36, CD37, PI4KB, DVL2, B2M, PET117, KAT14, SNAP29, PI4KA, ITM2C, CD2BP2, TLK1,
SPAST, BAX, MAPK1, C12orf57, ZNF335, RBMS2, FKBP9, CFAP410, SNRPD2, QPCTL, CNTRL, C5, POLR2J3, TNNT3, TBX1, CHID1, ARAP1, WDR19, RNF128, MSRB2, CBFA2T2, CACNG3, GRIA3, AHCYL2, GCHFR,
HNRNPH1, DNAAF1, EIF4H, ARID1A, SUMO1, YRDC, SLPI, C1orf122, SRSF3, EXOSC6, THAP7, NGLY1, SYCE2, PRRT4, EP300, TRIM56, EVX2, CD63, CPVL, CHN2, TP53I13, AKT2, SEMA4B, RGL2, CEACAM18,
USP24, SRSF11, RHBDD3, LRRC40, EWSR1, SLC39A11, TCF25, POFUT4, PAFAH1B2, NR1D1, ATAD3C, RUNX1T1, CDH22, MAML2, FLOT2, VPS26B, NCAPD3, ETF1, ZNHIT1, TFPT, PRPF31, PLOD3, COLEC11, ZNF48, SLC44A5,
CRKL, CPLX2, CDC42EP5, PPP6R3, SCAF8, NDP, KCNJ5, FOXA2, DONSON, ATAD2B, NFKBIL1, ATP6V1G2, YWHAZ, THADA, KRT19, NAGK, C19orf48P, GRAMD1A, MCCC2, PRAME, UBE2L3, NAT10, TOP3B, CUEDC2, FOXP4,
ACSL1, EXPH5, PRR14, SP110, RALGDS, B3GALT4, ZNF687, SCRIB, ARHGAP28, KDELR1, FRYL, SLC35A2, GTF2I, MRPS23, GPR139, GALNT2, C6orf47, ALDH18A1, USP8, SPATA13, SLC35F2, CALCRL, ADAMTS3, PRKCSH, ODAD3,
SRCAP, MYLIP, LOC730183, CDK12, SCN9A, CD2AP, SLC2A8, UBE2H, SALL2, RPL32, MAP1B, H4C3, NOCT, TAOK2, PRKAR1A, FAM185A, THG1L, PPM1F, TRIM44, SNRPA, SCAMP3, RPL19, RABGEF1, PRKRIP1, IDNK,
SCN1B, RNF32, TMEM117, ANKRD13D, MED15, H4C8, SKAP2, FBXL19, TOX4, RAB2B, MVB12A, ATP5PO, PRPF4, CDC26, ZFR, TXNDC11, SHC1, RFC2, CKS1B, PPP1CB, MIDEAS, TTI2, PKD1, USP17L17, C22orf39,
VEZF1, THOC3, NDUFAF1, H4C15, H4C14, TMEM179B, TADA3, PSMD5, MORF4L1, LRRC57, HAUS2, FUS, BAG6, ARPC4-TTLL3, ARPC4, ACTN2, H4C11, TRAF6, RAG1, MIPOL1, PRRC2A, ZEB1, SYNRG, FBXW2, FAM120B,
MMAA, DNAJC9, CMTR1, MATCAP2, H4C4, WASHC2C, DGCR8, PHF19, MINDY1, ZNF425, ZNF398, THUMPD3, DSTYK, POLB, TRMO, NR1D2, MTF1, SPEN, PDF, NOPCHAP1, RBSN, NDUFB2, RINT1, NXF1, KIFC2,
ZFTRAF1, SH3BGRL3, P2RX6, CSKMT, C11orf98, RIPK1, PYGO2, LOC101928120, IER5, EIF4EBP2, DNAJB14, VARS2, DDX42, CCDC47, GTF2IRD2, SLC35E2B, C5orf24, CYREN, EXD2, HIBCH, DDHD2
